Gene list: MP_HYPERLIPIDEMIA
Species: Mus musculus
Database: MSigDB 2026.2.Mm, Mammalian Phenotype Ontology
Description: abnormally high concentration of lipids in the circulating blood
Exact source: MP:0001548

Members (22):
Acox1 Apc Apoe Cavin1 Ces1g Coq8a Cpt1c Cyb5r4 Dlk1 Kdm3a Lama5 Lepr Lmf1 Lpl Lrp6 Nos3 Pparg Rasa3 Rrm2b Slc37a4 Slc52a3 Wrn
